Basal Cell Carcinoma
Homo sapiens, Harmonizome dataset DisGeNET Gene-Disease Associations

A malignant skin neoplasm that seldom metastasizes but has potentialities for local invasion and destruction. Clinically it is divided into types: nodular, cicatricial, morphaic, and erythematoid (pagetoid). They develop on hair-bearing skin, most commonly on sun-exposed areas. Approximately 85% are found on the head and neck area and the remaining 15% on the trunk and limbs. (From DeVita Jr et al., Cancer: Principles & Practice of Oncology, 3d ed, p1471). (Experimental Factor Ontology, EFO_0004193)

Link: https://www.disgenet.org/browser/0/1/0/C1854245
Set type: disease
Association: gene-disease associations curated from genetic association studies
Measurement: genetic association by data aggregation from genome-wide association and other genetic association studies

Genes (109):
PPARGC1B, TP63, MUC1, GLI1, MMP9, UBAC2, CCL5, CXCL8, KRT19, ZBTB7B, GPX4, ASIP, LGALS7, RCC2, FOXP1, MCL1, CCDC88B, ATP11A, SMO, XPA, GPR183, ING1, RTL1, BMP4, SOX9,
TNF, NDUFA1, EGFR, RAC1, TGFBR2, CTSS, RUNX3, ERCC3, PRKCA, EDN1, TYMP, TGM3, STAT5B, ITGAV, SLC6A17, CXCL12, PADI6, VEGFA, CTSH, IGF1R, CASP8, HERC2, STAT3, SCAF1, ZNF365,
TYR, STN1, CYP1B1, TNS3, RASA1, IL6, PTCH1, ERCC2, LPP, SLC45A2, FLACC1, RGS22, PTCH2, GREM1, CDKN2A, MSH3, LGR5, TGFB1, COLEC10, KANK1, FOXP3, KRT5, HAUS6, CLPTM1L, FRMD4A,
EFEMP2, TRPS1, KRT15, HPGDS, PTGS2, SMC2, IRF4, CPVL, S100A6, SPMIP7, XPC, HLA-B, CCNH, MYCN, MLANA, ERCC4, EXO1, BMP2, ERCC5, CFLAR, PTPN22, BACH2, DDB2, BRCA2, TP53,
JDP2, ATF2, WNT1, RALY, MC1R, PLAGL1, GLI2, SOX10, HAL
